LMTK2
Homo sapiens, Harmonizome dataset KEA Substrates of Kinases

lemur tyrosine kinase 2. The protein encoded by this gene belongs to the protein kinase superfamily and the protein tyrosine kinase family. It contains N-terminal transmembrane helices and a long C-terminal cytoplasmic tail with serine/threonine/tyrosine kinase activity. This protein interacts with several other proteins, such as Inhibitor-2 (Inh2), protein phosphatase-1 (PP1C), p35, and myosin VI. It phosporylates other proteins, and is itself also phosporylated when interacting with cyclin-dependent kinase 5 (cdk5)/p35 complex. This protein involves in nerve growth factor (NGF)-TrkA signalling, and also plays a critical role in endosomal membrane trafficking. Mouse studies suggested an essential role of this protein in spermatogenesis. [provided by RefSeq, Oct 2009] (NCBI Entrez Gene Database, 22853)

Link: http://www.ncbi.nlm.nih.gov/gene/22853
Set type: kinase
Association: substrate-kinase associations from low-throughput or high-throughput phosphoproteomics data
Measurement: association by data aggregation

Genes (3):
CFTR PPP1CA PYGB
